Organism: Homo sapiens
Source: Harmonizome dataset DisGeNET Gene-Disease Associations
Set type: disease
Association: gene-disease associations curated from genetic association studies
Measurement: genetic association by data aggregation from genome-wide association and other genetic association studies

Genes (71):
AKT1, ASXL1, BMP2, CALN1, CD276, COIL, CTCF, CXCR4, DLX3, EGFR, EPHB2, ERCC1, ERCC2, F3, GABPA, GPC3, HERC6, HK2, HMGB1, HMOX1, IBSP, IGBP1, IGF2, ITGA3, JAG2,
JAK2, KEAP1, KLK3, MAP3K7, MAPK1, MEFV, MGMT, MID1, MID1IP1, MID2, MMP9, MTHFR, MTX1, MYC, NFE2L2, NPEPPS, NR2C2, PEDS1, PEDS1-UBE2V1, PIF1, PIK3CA, PIK3CB, PIK3CD, PIK3CG, PLAG1,
PPP2CA, PRKAA1, PRKAA2, PRKAB1, PROS1, PSAT1, PTPA, RAG1, RFPL1, RUNX2, SERPINF1, SHC3, SMUG1, SOX18, SPECC1L, TMSB10, TOPBP1, TP53, TP63, TRIM17, UBE2V1

Gene set: Opitz Gbbb Syndrome, X-Linked
Link: https://www.disgenet.org/browser/0/1/0/C2936904
